# Hyperandrogenism, Nonclassic Type, due to 21-Hydroxylase Deficiency

Organism: Homo sapiens
Source: Rat Genome Database disease ontology annotations
Evidence codes: IAGP association of genotype and phenotype

Genes annotated directly (1):
- CYP21A2 (cytochrome P450 family 21 subfamily A member 2): IAGP from ClinVar

Identifier: DOID:9009048
Parent terms: is a hyperandrogenism
